# BL438 (NCOA3)

Organism: Homo sapiens
Source: Harmonizome dataset NURSA Protein Complexes
Set type: protein complex
Association: protein-protein complex associations by identification of protein in complex recovered using IP-MS
Measurement: protein complex by immuno-precipitation followed by mass spectrometry

Genes (138):
RIN1, TPM2, HLA-A, ACTG1, CCT2, TUBA3E, TLN1, PCBP3, SEC16A, TNIP1, PCBP2, RTRAF, TUBB6, SERPINH1, TUBB, BAG2, VIM, PRDX1, HSPE1, PRKAR2A, CKAP5, DCD, CALM2, ATP5F1B, CLASP2,
PSME3IP1, NUCLEOLIN, SSBP1, PLA2G4A, DDIT4, ATP5F1D, HNRNPH2, FLNC, SNCA, P4HB, ATP5F1A, S100A7, AKIRIN2, TUBB3, HSPB1, TRIM28, TPR, GIGYF1, TSC22D4, CNOT12, CFL1, MARK2, MYH9, PATL1, TUBB2A,
TKT, DIAPH1, ALDOA, MAP2K2, TPM3, SPAG5, RACGAP1, HSPA5, CALU, SYDE1, CLASP1, NCOA3, ACACA, TUBB4B, HUWE1, IQGAP1, WNK1, HSPA1B, PLEC, TUBB2B, SFPQ, PHGDH, EEF1B2P3, PIP, MAGED2,
RRN3, NR3C1, RPL12, HSPD1, CKB, SEPTIN2, HNRNPA3, HRNR, ECI1, EEF1A1, SSBP3, CNOT1, TRIP13, CCAR2, HNRNPU, DSG1, EIF4G1, G3BP1, HSP90AB1, HNRNPK, MYL12A, H2AC25, CCT3, HSP90AA1, PRKD3,
SHC1, COPZ1, AHNAK2, TUBA1C, EEF1D, IARS1, EEF1A2, TPM4, HSPA9, HLA-B, FLNB, PSMA1, RPS26, CCT6A, HSPA1L, KIF23, HSPA6, ATG2A, EPRS1, SASS6, PLIN3, PSME3, CCT8, MAX, PHB1,
PSMB6, KIF5B, PSMB4, TPD52, SRSF5, VPS37A, PDXDC1, UBA52, CYP24A1, ATP1A2, HSPA8, RPLP2, PSAT1
